Organism: Homo sapiens
Source: Enrichr library GeDiPNet 2023
Set type: genes associated with a disease
Resource: http://gedipnet.bicnirrh.res.in/

Genes (20):
- ATL1 (atlastin GTPase 1)
- BOP1 (BOP1 ribosomal biogenesis factor)
- CEP295NL (CEP295 N-terminal like)
- CHST6 (carbohydrate sulfotransferase 6)
- DDR2 (discoidin domain receptor tyrosine kinase 2)
- DUXA (double homeobox A)
- EBF2 (EBF transcription factor 2)
- EIF3E (eukaryotic translation initiation factor 3 subunit E)
- EPDR1 (ependymin related 1)
- ITGA11 (integrin subunit alpha 11)
- KIF5A (kinesin family member 5A)
- LINC01592 (long independently transcribed non-coding RNA 1592)
- MIRLET7BHG (MIRLET7B and MIRLET7A3 host gene)
- MMP14 (matrix metallopeptidase 14)
- NEDD4 (NEDD4 E3 ubiquitin protein ligase)
- RAB31 (RAB31, member RAS oncogene family)
- SFRP4 (secreted frizzled related protein 4)
- TIMP2 (TIMP metallopeptidase inhibitor 2)
- WNT2 (Wnt family member 2)
- ZC3H12D (zinc finger CCCH-type containing 12D)

Gene list: Dupuytren Contracture
